# Astrocytes, Head

Organism: Mus musculus
Source: singleCellBase
Tissue: Head

Markers, PMID 32066983 (1):
- Agt (angiotensinogen)

Papers: Spatiotemporal single-cell analysis of gene expression in the Mouse suprachiasmatic nucleus
